Organism: Homo sapiens
Source: Rat Genome Database disease ontology annotations
Evidence codes: IAGP association of genotype and phenotype

Genes annotated directly (1):
- SACS (sacsin molecular chaperone): IAGP from ClinVar PMID:15156359

Disease: ATAXIA, SPASTIC, CHILDHOOD-ONSET, AUTOSOMAL RECESSIVE, WITH OPTIC ATROPHY AND MENTAL RETARDATION
This progressive neurodegenerative disorder is characterized by early childhood onset of spastic ataxia with mental retardation, cerebellar signs, and variable optic atrophy.
Identifier: DOID:9009163
Parent terms: is a spastic ataxia; is a intellectual disability; is a optic atrophy
